Alouatta guariba: curated Gene Ontology annotations
Source: UniProt-GOA
Evidence codes: ISS sequence or structural similarity

proton-transporting ATP synthase complex (cellular component, GO:0045259)
- MT-ATP8 (ATP synthase protein 8): part of, ISS
